Organism: Homo sapiens
Source: Enrichr library Rare Diseases AutoRIF ARCHS4 Predictions
Set type: genes associated with a disease
Resource: https://amp.pharm.mssm.edu/geneshot/

Genes (200):
A2ML1, AADACL2, ABCA12, ACP7, ADGRF4, AHNAK2, ALDH3B2, ALOX12B, ALOXE3, ALS2CL, ANXA8L1, AQP3, ASPRV1, BPIFC, CALML3, CALML5, CAPNS2, CARD18, CASP14, CDSN, CERS3, CLCA2, CLDN1, CLTB, CNFN,
COL17A1, CRCT1, CRYBG1, CRYBG2, CST6, CSTA, CTC-518B2.8, CWH43, CYP4F22, DEFB103A, DEFB103B, DEFB4A, DEFB4B, DMKN, DSC1, DSC2, DSC3, DSG1, DSG3, DSP, DUOXA1, EHF, EPS8L1, EVPL, FAM25A,
FAM25BP, FAT2, FCHSD1, FGFBP1, FLG, FLG2, FOSL2, FOXN1, GJB2, GJB3, GJB4, GJB5, GJB6, GLTP, GPR87, GRHL1, GRHL3, GSDMA, GSDMC, HAL, HR, IFFO2, IL20RB, IL36G, IL36RN,
IL37, IRF6, ITPKC, IVL, JUP, KCNK7, KCTD11, KLF5, KLK10, KLK13, KLK5, KLK7, KLK8, KPLCE, KPRP, KRT1, KRT10, KRT14, KRT16, KRT16P3, KRT16P4, KRT17, KRT17P2, KRT2, KRT23,
KRT5, KRT6A, KRT6B, KRT6C, KRT75, KRT77, KRTDAP, LAD1, LCE1A, LCE1B, LCE1C, LCE1E, LCE1F, LCE2A, LCE2B, LCE2C, LCE2D, LCE3D, LCE3E, LCE6A, LGALS7, LGALS7B, LIPM, LORICRIN, LY6D,
LY6G6C, LYPD3, MICALL1, MTRNR2L2, NCCRP1, NDRG1, NECTIN1, NECTIN4, NLRP10, PERP, PGLYRP3, PGLYRP4, PI3, PKP1, PKP3, PLA2G2F, PLA2G4D, PLA2G4E, PLA2G4F, PNLIPRP3, POF1B, PPARD, PPL, PSAPL1, RARG,
RDH12, RHCG, RNASE7, RNF39, RP1-20N18.10, S100A14, S100A7, S100A7A, SACK1B, SACK1C, SACK1G, SBSN, SCEL, SDC1, SDR9C7, SERPINA12, SERPINB12, SERPINB13, SERPINB4, SERPINB5, SERPINB7, SFN, SLC10A6, SLURP1, SPINK5,
SPRR1A, SPRR1B, SPRR2A, SPRR2B, SPRR2D, SPRR2E, SPRR2F, SPRR2G, SULT2B1, TACSTD2, TGM1, TGM3, TMBIM1, TMEM79, TMEM86A, TMPRSS11D, TMPRSS13, TNS4, TP63, TRIM29, WFDC12, WFDC5, XKRX, ZC3H12A, ZNF750

Gene set: Ichthyosis prematurity syndrome
